Organism: Homo sapiens
Source: Alliance of Genome Resources disease annotations
Evidence codes: IAGP association of genotype and phenotype

Associated genes (1):
- CACNB4 (calcium voltage-gated channel auxiliary subunit beta 4): implicated, IAGP

Disease: episodic ataxia type 5
An episodic ataxia that is characterized by dysarthria and vertigo, develops in early childhood, and has material basis in autosomal dominant inheritance of mutation in the CACNB4 gene.
Identifier: DOID:0050993
Synonyms: EA5
Parent terms: is a cerebellar ataxia; is a episodic ataxia
